# BIOCARTA_SPRY_PATHWAY

Organism: Mus musculus
Source: MSigDB 2026.2.Mm, BioCarta pathways

Sprouty regulation of tyrosine kinase signals. Four different members of the Sprouty protein family block the cellular proliferation and differentiation induced by several different growth factors, including EGF and FGF. One mechanism by which Sprouty proteins inhibit signaling is through binding to Grb-2, a signaling intermediary between the tyrosine kinase growth factors and the Ras/map kinase pathway. Binding of Sprouty to Grb-2 prevents Grb-2 and Sos-1 from interacting with downstream signaling factors that activate Ras and map kinases, including Ras, Raf-1, Mek1, Erk1/2 and downstream transcription factors. The action of Sprouty as an inhibitor of this pathway requires Sprouty phosphorylation and membrane localization, at the site of the factors it interacts with. The inhibition of growth factor signaling by Sprouty is specific to the Ras pathway since the PI3 Kinase pathway responsible for cell survival signals from growth factor receptors is not inhibited by Sprouty. Tyrosine kinase activity of growth factor receptors is also not affected. The mechanism by which Sprouty inhibits Ras activation may be by blocking the nucleotide exchange activity of Sos. Sprouty expression is induced by growth factor receptor activation of Ras signaling, provided a self-regulatory feedback inhibition mechanism that regulates growth factor signaling through Ras. In addition to blocking the Ras pathway, Sprouty also induces protein tyrosine phosphatase 1B activity. Activation of PTP1B by Sprouty is responsible for the inhibition of cellular migration that Sprouty causes, but is not involved in regulation of cellular proliferation. While blocking receptor tyrosine kinase signaling, at least one member of the Sprouty family, Sprouty-2, also acts by one mechanism to stimulate EGF receptor signaling. Cbl targets the EGF receptor for tagging with ubiquitin and proteolytic destruction. Sprouty-2 binds to Cbl and blocks the ubiquitination and destruction of the EGF receptor, increasing EGF signaling.

Members (16):
- Cbl (Cbl proto-oncogene)
- Egf (epidermal growth factor)
- Egfr (epidermal growth factor receptor)
- Grb2 (growth factor receptor bound protein 2)
- Hras (Hras proto-oncogene, GTPase)
- Map2k1 (mitogen-activated protein kinase kinase 1)
- Mapk1 (mitogen-activated protein kinase 1)
- Mapk3 (mitogen-activated protein kinase 3)
- Ptprb (protein tyrosine phosphatase receptor type B)
- Raf1 (Raf1 proto-oncogene, serine/threonine kinase)
- Rasa1 (RAS p21 protein activator 1)
- Shc1 (src homology 2 domain-containing transforming protein C1)
- Sos1 (SOS Ras/Rac guanine nucleotide exchange factor 1)
- Spry1 (sprouty RTK signaling antagonist 1)
- Spry2 (sprouty RTK signaling antagonist 2)
- Spry4 (sprouty RTK signaling antagonist 4)
